Disease: schizoaffective disorder
Species: Homo sapiens
Database: Alliance of Genome Resources disease annotations
Description: A psychotic disorder that is characterized by recurring episodes of mood fluctuations and a loss of contact with reality.
Identifier: DOID:5418
Synonyms: schizoaffective disorders
Parent terms: is a psychotic disorder; is a Psychotic Affective Disorders
Evidence codes: IEA electronic annotation

Associated genes (1):
- GRIA1 (glutamate ionotropic receptor AMPA type subunit 1): implicated via orthology, IEA based on Gria1 (Mmu)
